Transcription factor: ZNF513 (zinc finger protein 513)
Species: Homo sapiens
Database: ChEA3 tissue library, upper GI
Content: genes co-expressed with the factor in samples of this tissue

Co-expressed genes (300):
ISM2 MTND5P28 RP11-51C14.1 OLIG3 RP11-107F6.4 RP11-1079K10.1 CACYBPP2 RP11-49P4.7 GAPDHP70 HES5 NDUFB4P3 RP11-941H19.2 RP3-401D24.1 THRAP3P1 AC087163.2 TUBBP8 SLC39A12 ZFYVE9P1 RP11-439L8.2 MTND5P26 SEPTIN7P8 RASSF10 CYREN CUZD1 SYT8
PAX8 RP5-1099D15.1 HNRNPCP3 OLIG2 APOBEC3H CTD-2026G22.1 GOLT1A KRT1 DCLK3 MTND4P16 AC013267.1 PTPRN P2RX2 PLEKHA8P1 KCNC3 EEF1GP4 ZNF274 EMBP1 ZNF784 PPP1R13L KLF3P1 RP11-178C3.1 RP11-142L4.3 COP1P1 KCTD9P5
MYO5BP3 RPL12P24 RPL23AP91 SH3GL1 SAMD7 RP11-351E7.2 RP11-582E3.4 SPEF1 RP11-463J7.3 IDH3A C2CD4B SMG5 EVX2 RP11-130L8.3 HMGA1P3 ZNF276 F13B CH507-42P11.1 MEGF6 GATAD2A AKAP3 EWSR1 LTB4R UQCC4 TOP3BP1
PLXNB1 MROH6 DNAJC5 NEBL TAF15 CASP3 TET1P1 SLC25A12 PIN4P1 MIGA2 PPAN DENND11 GRAMD4 C6orf132 RPS24P13 LIMK2 ATXN7L3 GIMAP5 WBP11P1 LEMD2 RBM15 RPSAP53 HS6ST1 ABCA11P MVB12B
MINK1 WWP1 NUDT12 RP11-777B9.4 TFCP2L1 ATP13A3 FOXE1 RER1 RP11-51F16.8 GCN1 CCND3 SLC26A6 EPHA1 ARHGEF4 DPH3P1 DOT1L ZNF812P RNPEPL1 RECQL5 RECQL4 ZBTB5 GPT2 EPGN SBF1 LSR
CCDC13 PACSIN2 SLC45A3 CTD-2301A4.3 CYP4F12 NBEAL2 FBXO16 RPL12P11 MAN2C1 ESM1 CDC42BPG RPL3L AC006042.8 ZBTB7B SCRIB PLEKHG6 CITED1 PHB2 RPL3 PPP6R1 NOD2 CDK9 CAB39 DAB2IP NHSL3
RAPGEFL1 ZNF573 TRAPPC9 RPL37P3 SEC61A1 STK24 ANXA11 NECTIN1 RIPK4 KIAA1217 GALNT14 EVPLL CCDC85C KIF1C B4GALT2 BARX2 GOLGA6L1 DCST2 SLC2A3P1 WDR7 BBS10 SLC26A1 RP11-456P18.2 RP11-1109M24.13 RUSF1
HAVCR1 ACAP3 TRIM26 AP1G1 CYSRT1 ARHGAP27 N4BP1 LMTK2 DDR1 CTD-2666L21.2 MAP3K9 RIPK1 UST SBNO2 KIF21B SALL3 C15orf62 CTSD PCDHA6 ARHGEF16 RP11-486B10.4 RPS2P44 RPL4 EPS8L2 DDAH1
GPR107 GREP1 HIPK2 FOSL2 NCLN MGAT4B TNS4 MAP3K11 PLEKHM1 ZC3H4 UBALD1 EVC HR MYH15 HRH1 RAB11FIP5 ACOT4 TGFA MLLT6 MMEL1 QSOX1 EPHA2 LDLR NFE2L1 EPS8L1
RASSF7 DLST SLC7A1 PSD4 ALPK3 ITPKC DVL1 P2RY2 MEPCE PROM2 CTC-425K20.1 H2AC11 MTCO1P53 SRRM2 BAIAP2L1 BRINP1 PTK6 HDLBP WNK1 KATNB1 SOWAHB FOXN1 ZBTB7C NIBAN2 ZPR1
TPSB2 ANAPC2 CNOT12 PHF8 DUOXA1 GRK6 MYL4 VDR ZZZ3 KB-1396H2.2 USF2 MTND2P28 ZER1 SORT1 DEF6 RP11-1212A22.1 CEP170B POLG KIFC2 NLRC5 DCAF12 SRP68 H3C8 SACK1F DNAAF3
ZGPAT MID1IP1 PLEKHA7 ABHD17C RP11-49K24.6 TFAP2C NACC1 KCTD5 ATG16L2 CNFN GSR SPATC1L NCCRP1 SCAP NDST1 AC005077.14 STK16 MSL3B IL1RN TP53INP2 GRAP CASTOR2 LRFN3 IFFO2 RP11-514P8.6
